Organism: Mus musculus
Source: miEAA, miRWalk GO mature

microRNAs (17):
mmu-miR-223-3p, mmu-miR-30e-5p, mmu-miR-17-5p, mmu-miR-149-5p, mmu-miR-24-3p, mmu-let-7b-5p, mmu-miR-451a, mmu-miR-7b-5p, mmu-miR-34b-5p, mmu-miR-15a-5p, mmu-miR-340-5p, mmu-miR-541-5p, mmu-miR-26a-5p, mmu-miR-425-5p, mmu-miR-9-5p, mmu-miR-205-5p, mmu-miR-297a-5p

microRNA set: GO0031402 sodium ion binding
